Gene set: PMC7281579 F1
Species: Homo sapiens
Database: Enrichr library PFOCR Pathways 2023
Study: PMC7281579
Set type: genes read from a pathway figure of a published paper
Resource: https://pfocr.wikipathways.org/

Genes (11):
ACLY, FASN, FOXO1, HK2, JAK1, JAK2, LDHA, OGT, POLE, PTEN, STAT3
